cannabinoid receptor activity
Homo sapiens, Gene Ontology annotations

Combining with a cannabinoid to initiate a change in cell activity. Cannabinoids are a class of diverse chemical compounds that include the endocannabinoids and the phytocannabinoids.

Identifier: GO:0004949
Synonyms: cannaboid receptor
Parent terms: is a G protein-coupled receptor activity
Aspect: molecular function
Evidence codes: IBA biological aspect of ancestor; IDA direct assay; IEA electronic annotation; IMP mutant phenotype; TAS traceable author statement

Genes annotated directly (3):
- CNR1 (cannabinoid receptor 1): enables, TAS PMID:1718258; IDA PMID:18761332; IEA
- CNR2 (cannabinoid receptor 2): enables, IMP PMID:32917725; IEA; IBA
- GPR55 (G protein-coupled receptor 55): enables, IDA PMID:19723626; IBA
